immunoglobulin transcytosis in epithelial cells mediated by polymeric immunoglobulin receptor
Bos taurus, Gene Ontology annotations

The process of transporting polymeric IgA and polymeric IgM immunoglobulin, via transcytosis mediated by the polymeric immunoglobulin receptor (pIgR), from the basolateral surface to apical surface of an epithelial cell. At the apical surface the immunoglobulin binding portion of the pIgRis cleaved and remains bound to the transported immunoglobulin as secretory component (SC). The same process is used for the transport and excretion of IgA immune complexes to the luminal surface of the mucosa.

Identifier: GO:0002415
Synonyms: antibody transcytosis mediated by pIgR; immunoglobulin transcytosis mediated by pIgR
Parent terms: is a immunoglobulin transcytosis in epithelial cells; part of mucosal immune response
Aspect: biological process
Evidence codes: IBA biological aspect of ancestor; IEA electronic annotation; ISS sequence or structural similarity

Genes annotated directly (1):
- PIGR (polymeric immunoglobulin receptor): involved in, IBA; IEA; ISS
